GO term: G protein-coupled purinergic nucleotide receptor activity
Species: Canis lupus familiaris
Database: Gene Ontology annotations
Description: Combining with a purine nucleotide and transmitting the signal across the membrane by activating an associated G-protein; promotes the exchange of GDP for GTP on the alpha subunit of a heterotrimeric G-protein complex.
Identifier: GO:0045028
Synonyms: G protein coupled purinergic nucleotide receptor activity; G-protein coupled purinergic nucleotide receptor activity; purinergic nucleotide receptor activity, G protein coupled; purinergic nucleotide receptor activity, G-protein coupled
Parent terms: is a purinergic nucleotide receptor activity; is a G protein-coupled receptor activity
Child terms with annotated genes: G protein-coupled ADP receptor activity (3); G protein-coupled ATP receptor activity (2)
Aspect: molecular function
Evidence codes: IBA biological aspect of ancestor; IEA electronic annotation

Genes annotated directly (4):
- GPR171 (G protein-coupled receptor 171): enables, IBA; IEA
- P2RY14 (purinergic receptor P2Y14): enables, IEA; IBA
- P2RY12 (purinergic receptor P2Y12): enables, IEA; IBA
- GPR87 (G protein-coupled receptor 87): enables, IEA; IBA

Genes annotated directly: enables, IEA (5):
P2RY1, P2RY2, P2RY6, P2RY8, PTAFR

Further genes annotated to more specific terms (1):
- P2RY11 (purinergic receptor P2Y11)
